ATXN7L2
Homo sapiens, Harmonizome dataset Pathway Commons Protein-Protein Interactions

ataxin 7-like 2.  (NCBI Entrez Gene Database, 127002)

Link: http://www.ncbi.nlm.nih.gov/gene/127002
Set type: interacting protein
Association: protein-protein associations from low-throughput or high-throughput protein-protein interaction data
Measurement: association by data aggregation

Genes (31):
- USP22 (ubiquitin specific peptidase 22)
- PPP2R3A (protein phosphatase 2 regulatory subunit B''alpha)
- DEDD (death effector domain containing)
- TRRAP (transformation/transcription domain associated protein)
- SUPT20H (SPT20 homolog, SAGA complex component)
- TADA2B (transcriptional adaptor 2B)
- ATXN7L3B (ataxin 7 like 3B)
- PREPL (prolyl endopeptidase like)
- USP27X (ubiquitin specific peptidase 27 X-linked)
- TAF5L (TATA-box binding protein associated factor 5 like)
- CNOT1 (CCR4-NOT transcription complex subunit 1)
- KAT2A (lysine acetyltransferase 2A)
- LAMB1 (laminin subunit beta 1)
- MDFI (MyoD family inhibitor)
- CBX3 (chromobox 3)
- AASDHPPT (aminoadipate-semialdehyde dehydrogenase-phosphopantetheinyl transferase)
- TAF6L (TATA-box binding protein associated factor 6 like)
- ATXN7L3 (ataxin 7 like 3)
- ENY2 (ENY2 transcription and export complex 2 subunit)
- SIRT1 (sirtuin 1)
- TAF9 (TATA-box binding protein associated factor 9)
- SUPT3H (SPT3 homolog, SAGA and STAGA complex component)
- TADA3 (transcriptional adaptor 3)
- TADA1 (transcriptional adaptor 1)
- SND1 (staphylococcal nuclease and tudor domain containing 1)
- SGF29 (SAGA complex associated factor 29)
- POFUT2 (protein O-fucosyltransferase 2)
- KLHL23 (kelch like family member 23)
- KIF7 (kinesin family member 7)
- CNOT10 (CCR4-NOT transcription complex subunit 10)
- SUPT7L (SPT7 like, STAGA complex subunit gamma)
